H3K9me3_G1E-ER4_mm9_2
Mus musculus (genes given as human orthologs), Harmonizome dataset ENCODE Histone Modification Site Profiles

Set type: histone modification site profile
Association: gene-histone modification site profile associations by modification of histone near gene in cell line
Measurement: histone DNA-binding by ChIP-seq

Genes (1598):
GRB10, FOXG1, TFF3, EYA2, FAM110C, HSD3B2, CLSTN2, ENPP1, EGR4, EML2, BNC2, PRDM6, NLRP5, KLF14, MECOM, KCNB1, C21orf91, SPEM2, CKB, PTGFRN, LTB, KRTAP24-1, TMEM200C, RASGEF1B, SLC7A10,
CTSLP3, PCDH10, CYP2U1, MAP4K3, LMX1A, RNF220, DLX2, DNAI2, PTPRG, GDF2, RAB23, SLC14A2, SGCE, SGIP1, TOX3, BCL3, LIPG, OTUD7A, ZNF274, SLC35D3, CGAS, PCDHA6, SMAD1, CAV3, PGPEP1L,
XYLT1, PCGF2, ADRA1A, PCDH1, TRIM62, TGFBI, PLPP7, SASH1, ARK2C, PZP, CRY1, HLA-DQB1, NSD1, TNNI3, UNC5C, C1QL2, ARHGEF26, CADM1, BEX4, EFNA5, TYMP, DDX4, SOWAHB, TMEM121, GPR20,
NECTIN1, RHOQ, ZKSCAN7, SKOR2, RBFOX1, LOXHD1, AIRN, UBE2D4, SPAG17, TBC1D16, TSSK6, ELF2, HSFY2, GPR153, ZNF516, HAPLN4, LOC102723903, VSTM2B, ENPP4, PROK2, WNT2B, PARVB, ELAVL3, NLRP4, MEP1A,
ANKRD44, SIM2, EMB, TTC32, SYT9, PEG10, DOCK1, NRCAM, SORCS3, PCDHGA11, NXNL2, UBTD2, CDKN2A, ADAMTS19, HOXA5, FBXL7, ACMSD, EVX2, ZNF280D, PLPPR4, SUSD3, VAV3, SLC25A31, PDZRN4, POGK,
MIR298, DPP6, ZNF354A, NEDD4L, OLFM4, BARX1, FSTL3, TNFRSF8, GRAMD1B, IGFBP7, KLRG2, SYCE3, DMRT1, CSRP2, RNF141, RGL3, SHISA6, ADCY1, MEX3B, MAGI3, DOCK8, SAMD4A, PCDHA12, PCDHGB2, RIN3,
PTPRF, RUNX2, ATF3, DRGX, PTPRR, PAM, GRB14, PCDHB2, CACNA2D3, SLC25A27, EOMES, PCDHB12, DNER, ELFN1, CRYBG1, HSPA1A, WDR5B, ADAMTS7, UST, TRABD2B, SLC6A15, RESF1, CAMK2N1, GSX1, CHL1,
KCTD8, KRTAP19-5, WNT1, PCDHA7, PAX3, PLBD1, CLDN3, TCP11, PRAMEF20, PLEKHG3, SERP2, CCL1, CKAP4, PGR, DMRT3, MAFA, EVA1C, ATP10A, CCDC17, CACHD1, CREB3L3, PMAIP1, APOB, ASXL3, RTN4RL2,
DACH1, NR2F1, ATOH8, SPRY2, ARHGEF17, NLRP6, FAM20C, TFAP2A, ARSJ, SOX12, GKAP1, DSCAM, EVA1A, GALNT14, SHC2, CNTNAP4, MIAT, KIF26B, ZBTB22, SHROOM1, PCDHB19P, FOXD4, CSHL1, LRRC39, RASAL2,
PDCD7, SMARCA5, PCDHA1, NEFL, COBLL1, SESTD1, CDC14B, GALR2, CDH11, RMST, NPR1, MYH8, VSX2, C20orf173, SIX1, COL26A1, ST6GALNAC2, PRKD1, GXYLT2, CHSY3, DENND5B, SNX18, RANBP17, MYOM2, FAM174C,
CHODL, ABCD2, ZIC5, FOXO1, KIF3A, RETREG1, LBX1, FAM43B, HS3ST3B1, CFAP107, PPP1R36, RIMS2, IGDCC4, PHYHIPL, FOXC1, CCBE1, CDKN1C, GANAB, NTN4, ELAVL4, ETV1, GFRA1, EVC2, ENPEP, CAMK2D,
GNAS, RAB37, TNFSF8, FOXL2, CPNE4, BHLHE40, DTX4, FJX1, MIR1247, HCN4, NT5C2, WRAP73, ST8SIA2, CEBPD, LIM2, TMEM270, FOXD1, SLC6A2, PCDHB5, TASOR, ZIK1, DOCK10, NEGR1, MIIP, CDC50B,
FXYD7, ROBO2, PCDHB9, CRNN, GJC1, LYPD1, AK4, PCDHGB3, CYP3A5, THBD, REEP1, PTGS2, RHOB, ONECUT3, DKK2, RTP2, ISL1, HDGFL3, ZNF524, PPP2R2C, COL11A1, KCNS3, BCO1, SERPINA10, ALX1,
SLC35E4, MDGA2, CHRD, WNK2, RBMXL2, SNX7, GJB5, CHST5, PHGDH, ARHGEF7, RSPH14, USP35, TRANK1, MTCL1, MAP3K5, PXDC1, PCSK6, GRM5, AMIGO2, STAC2, FLT1, PDGFA, TMEM158, KIF13A, SYT1,
NUDT7, CMTM4, SH3GL3, SLCO4C1, AKAIN1, XKR4, ZXDB, SMAD7, LSR, PPP2R2B, PCDHA5, F2RL1, PLCL1, FAM174B, LMNTD1, HIC1, LTBP1, HTR1B, FGF4, CCDC125, GUCY2EP, KRTAP13-2, GATA6, TLE3, DBX2,
RIN2, ACSS3, SLC13A3, FMNL1, SPSB4, MPDZ, PRKAR2A, SSR1, AMER2, ENTPD8, HTR6, KANK4, GIPC3, EDIL3, PCDHAC1, EMILIN3, TBX1, PARD3, PARP16, SLCO1C1, CACNA1A, SLC16A11, PVR, SLC43A1, BTNL2,
ESRP1, ADGRF2P, OPRD1, GRID1, NALF1, DOK6, RGMB, CES2, KCNH8, NRARP, PHLDA2, OLIG1, HCN2, DACT1, UBE2E2, GML, MYO10, DAZL, PAX6, TEKT5, MYT1L, P3H2, KRT82, GGN, ADRA2C,
PRDM12, GPR135, CMTM7, VGLL3, KCNG3, KCNA7, FOXD3, SYK, PNMA8B, AFG2B, GPR150, PCDHGA12, CACNA1H, SHC3, KCTD12, DLGAP4, XIST, PCDHB1, RPL10L, PKDCC, BASP1, PDE4A, ACVR1C, CRTAP, KCNJ16,
MIR9-1, BLVRB, WWC1, CELF4, GPC5, TMEM248, L3MBTL4, LRRTM1, SH2D5, ABCA5, SRGAP1, SSUH2, PCDHGA5, ADCY8, PPM1E, GPR62, CAPZA3, GALNTL6, FAM181B, KCNQ5, CBLN2, L3MBTL3, KCNN2, IER5L, CREB5,
PRR15, EBF4, CACNG4, PCDHGA10, FGFR2, PLD5, EEIG2, TRIML1, ZNF365, RSPH1, NUAK1, MARVELD1, RGMA, SLC30A3, INSYN2A, FAM187B, GRID2, MYF6, IRX6, NTN1, BDNF, ENAH, HS3ST5, MB21D2, SALL3,
LMO3, GJD3, ADARB1, PARD3B, RORA, CDC42EP3, GPRIN1, DNAH5, COL25A1, POC1B, RASD2, RGS2, SLC7A14, ADAMTS18, NKX3-2, WNT5A, H1-10, MINAR1, MAP9, SLC15A1, EPHB3, SPTBN4, SLC16A3, ROBO1, GP1BB,
SEMA6D, MN1, SDK1, SOHLH2, USP43, TESC, DLGAP1, PARD6G, BIK, OSR2, EGR3, SPATS2L, PCDHB11, RUNX1T1, GLIS1, ZNF385B, MMP23B, ADGRB3, TRIL, NOG, KCNK13, UGGT2, SKOR1, PTPN13, FAT4,
ARHGAP24, GAB1, CHAT, PTGFR, PCDH20, ZNF143, ZXDA, LRRC4, KCNK12, TRIO, ONECUT2, MSI1, PPARG, FZD2, BCL2L14, ADCY2, PPP2R5A, FBN2, PLCZ1, ADAM12, PRR23A, RAP1GAP2, TRHDE, LAMP5, DSEL,
S100A10, CMTM1, VWA5B2, CSPG5, ZAR1, TMEM59L, EPOP, WWTR1, HOXA4, BCL6, ACVR1, ATE1, AGBL4, SMOC2, SNORD37, LRRC8D, PBX1, CUX2, FBXO46, NECAP2, DPYSL3, SOX1, ZNF616, DISP3, BEAN1,
FOXO6, MIR34C, MIXL1, KRT83, MAN1A1, CABLES1, SYPL2, TP73, COLEC12, RASSF3, SCN1B, CHRM2, GPC6, FER1L4, ZFYVE28, HSD17B2, CLSTN1, EPHA7, KRTAP6-2, NTNG1, ADAMTS2, LPAR1, RGL1, KCNT2, MEIS2,
TMEM108, C11orf16, FEZF2, PKD2, ANKRD50, PDZRN3, KLC3, CTNND2, PCDHB15, PDHA2, IRF5, SOX7, MUC19, MYH13, HOXD9, LRRK2, HRH2, CCDC90B, FBLN1, HSPA1B, NPAS1, AFDN, CDH5, ZCCHC14, SLCO3A1,
TACO1, LYZL4, TBC1D4, MEGF11, TWIST2, CHRNA7, CPNE8, SSX2IP, VSTM4, PAK5, BEST1, MIR219A2, CTIF, SAMD7, NAA38, SEMA5A, BMP3, TRIM17, ALKAL1, LHX2, C2orf72, CRHR1, FOXB2, GPC1, PLXND1,
PTGES2, NKX2-5, RELN, CXXC5, CD93, MIR1199, IGF2-AS, PLCB1, PFN3, RPS4Y2, NKD1, USP29, PRSS12, FAM135A, TRIM52, SHB, FNDC3B, FOXE1, MAP3K9, GALNT12, CD300C, F2R, HS3ST2, BARX2, CMTM8,
PCDHGB6, PCDHB7, KLHL22, MFAP3L, GPR137C, ARC, HSPA2, CNKSR2, PAQR9, IZUMO2, CYP11B1, MAFB, CADM2, FOXF2, KCNG2, RBP3, NEUROG2, LRRC7, GPR4, ADCY5, CACNB4, FOXL3-OT1, BEND6, TRIB2, RTN4R,
SMAGP, UGT8, CLMN, HOATZ, PATJ, FEV, GABRA5, MITF, TRNP1, ZNF471, ZBTB10, LIN7A, PCNX2, DAAM2, MSRB3, WNT7B, BCL2, JAG1, SLIT3, SLC26A4, ZNF14, AARD, PIK3C2B, DCLK1, PXDN,
SSTR2, PPM1H, PROP1, GALR1, HTRA1, PM20D2, UBE2D1, LRP3, LMO7, FBP2, JAKMIP3, SOX3, BNC1, CEP112, EVC, DOP1B, CCDC177, DUSP4, MIER2, PDE9A, SLC9A2, HMGCS2, PTCHD4, SP9, SAMD5,
PRAMEF12, SYDE2, GABBR2, TRAF3, L1TD1, BMP4, KLRB1, KCNMB4, MMP17, CHD7, NFKB1, PRKCH, ASAP1, DPYD, TFAP2E, CLDN8, TNFSF11, EPCAM, HMX1, PGBD5, CLCN4, ADGRA1, SPHKAP, PCDHGB5, EEF2,
PCDHAC2, MGAT5B, PCDHGB1, MAN2A1, ACOT4, NR4A1, ALCAM, BMP2, SLITRK1, EPAS1, VANGL1, PCDHA9, NDN, ANKS6, KIF6, PTPRS, SP5, PCDHGA4, GPD1L, CBR3, WTIP, PLXNB1, LAMA1, ANKRD34B, N4BP2L1,
C16orf95, ENOX1, TBC1D2B, ONECUT1, FAM149A, GPAT3, OR56B1, MAP2K6, SATB2, IMPACT, NKTR, TNC, CXCL14, ATF4, INSM2, NEO1, SULT2A1, CCDC13, NUDT16, TNRC18, HMX3, ESRP2, KCNK9, ALKAL2, ADAP2,
ARHGAP8, ANK3, FOXQ1, SYT10, ITPRIPL2, SYNM, GALNT4, HPGD, TMEM117, ADAMTS1, GDF15, BMPR1A, SMAD6, ASTN2, CAPNS2, SHE, SLC41A2, ARHGAP29, ADAM30, OBSL1, ALX3, H2AC20, PRSS50, MEGF9, TTC39B,
KCNC3, ABCA8, ARL4C, DPP10, ZIC2, CASKIN1, EGLN1, CHST2, MAGEL2, OLIG2, WNT4, NNAT, PNMA2, CIMAP1B, MAPT, RTN4RL1, VSTM2L, FEZF1, CDH2, WNT9A, SNAP91, FGD4, PCDHB3, MTUS2, ADGRA2,
TGFB2, PEG3, DNMT3A, CD300LB, AJUBA, NPR3, PRKAA2, CDH8, EMX2, SLC5A5, CCDC185, TRIM71, TSC22D1, ENTREP2, ANKRD33B, HMX2, KIF3C, SNAP25, SELENOV, FOXD2, NSUN7, KCNG1, TTC34, BOK, LGR5,
HTRA4, OCSTAMP, GRM8, CNR1, WHRN, PLCB4, NEUROD2, COCH, GYG1, PLA2G2F, INHBB, CTSH, STK39, ARHGAP28, FZD1, P2RX2, LURAP1L, ADAMTS16, LHX8, ASIC2, AVPR1A, PCDHB14, PRR18, SATB1, GABRA2,
KCNA3, LATS2, FRMD3, MMP15, CLEC12A, CDC42BPB, ABTB3, PCDHB4, CD70, HES5, PRIMA1, TGFBR3, GSG1, MEPE, ASCL1, KY, CACNA1B, SLC16A14, TWIST1, PID1, LRATD2, KRTAP21-1, ST6GAL2, ZRSR2P1, TFAP2D,
PALM2AKAP2, NBL1, LBH, OVOL1, NAGS, CNN3, TLE1, ATF7IP, ADCY9, GPR12, VAMP3, DCLK3, PCK1, GOLIM4, LARGE1, KCNC1, FNBP1L, SCMH1, IHH, NPHP3, ADAMTS20, CELSR2, JUN, NRG3, PDGFB,
FIGN, NPTX1, CELSR1, PFN2, GNAI1, PDPN, OSBPL6, PAX2, FGF14, SEZ6, TCF7L1, ENPP3, NDUFA6, ISM1, DUSP2, OTUD1, TMEM163, ACVRL1, EPS8, WT1, PCDH18, PCDHA10, KCNA6, PODXL2, DLD,
NUDT12, CARD10, MLXIPL, LIN28A, MFHAS1, PAX1, PFN4, MTNR1A, C2CD4B, PCED1B, BEND4, APLP1, PCDHGC4, IRAK3, EMP1, GRIN2D, KIF21A, PPM1L, MANEAL, SLC15A5, CCER1, FOXP4, GABRB3, SGPP2, PCDHB6,
FBXL21P, TAMALIN, NPTXR, NPAS2, ZNF180, CCN1, LIMCH1, UTF1, RIMKLB, GAD2, HIVEP2, ZNF354B, PDE3B, SLC38A1, LRRN1, IGF2BP2, EID1, PRKCA, CASZ1, ENC1, PCDHA2, LRRC38, RNF152, ALDH1A2, AADACL3,
IGFBP3, GCNT4, HOXA3, CCL2, PADI1, DIO3OS, DNAJA4, ACP3, JAG2, DBX1, NCKAP5, EMX2OS, SYNDIG1, TLX2, FGFR1, TPBG, DOCK7, SETDB1, ST8SIA5, CDH20, TMEM229A, SERPINA6, SGMS2, HAPLN2, CMPK2,
CNTNAP5, NECTIN3, SOX21, STK32A, ADRA2A, GALNT3, PCDHB10, IGDCC3, ASTL, SOX30, PELI2, MREG, MAST4, HS3ST1, CMIP, ZNRF4, MAPK8IP1, ADRA1D, GRIK1, SRRM4, MNX1, SYNE2, ARHGEF10, DLGAP2, UNC5D,
NALCN, MYRIP, MAP4K4, CLIC5, CDX1, PRAMEF6, AMOTL2, BCAT1, NFIB, GFOD1, CCSER1, TMEM200A, ZDHHC23, MIR34B, KCND2, PCDH19, FGF9, POU3F1, MME, ZFP2, ZNF488, ZNF503, TMEFF1, FZD8, FGF8,
B4GALT5, PLCL2, DCLK2, KDM8, ATP1B1, BHLHE22, RIMS4, NPAS3, CHST15, TRPS1, SNAI1, NTRK3, CELSR3, AGO4, JAZF1, PLPPR5, LEMD1, PGK1, NCAM1, CEBPA, APP, FREM2, MKX, CDR2L, SHISA3,
CYP4V2, LRRFIP1, ANAPC4, GCGR, S100A11, SEMA6A, NSG1, KCNC4, TMEM200B, IRF2BPL, MIR495, BICDL1, ANK1, KHDRBS3, LRRN4, TMEM121B, ANKRD66, TPBGL, GLT1D1, CD48, ANO5, VIPR1, RNF157, RAB11FIP3, EPHA5,
C10orf90, CALN1, KRT86, HRK, SALL1, KCNJ2, FAM184A, KITLG, PTPRJ, FLI1, NETO1, HSPB1, TFF1, HENMT1, TIAM1, HTR7, MIR137, SLC12A5, ANKRD63, NELL2, FERMT2, NBEA, TXNDC16, TRIM67, BGLAP,
YBX2, ITGB5, CADPS2, TPO, NKX2-4, FAM181A, ZNF704, ACTL9, ASPNAT, DUSP6, PANK1, RAC3, LYPD6, RASSF5, TMEM26, FOLH1, NDUFA13, CHRM4, CXCR4, CNTN1, C11orf96, LRCH1, KLHL1, LHX1, LMX1B,
SERPINE2, APOBEC4, KSR2, CABP7, AGAP2, DACT2, PSMD14, DSP, SORCS1, KLF2, ATP8B1, HOXD1, PLEKHA1, KLF15, MARCHF11, FAM135B, FAM110A, GRM4, GRM7, TIPE2, BRINP1, PRICKLE2, UCN, ADAMTSL3, ZIC4,
HOXD8, DOCK5, PREX1, TRPC4, FBXO27, RIPPLY3, VEGFC, ITM2C, MCTP2, MIR326, SVEP1, MYO1B, PCDHB13, POU4F3, ADGRL4, ADORA2A, PIM3, KHDRBS2, KCNMA1, PCDH9, ARTN, GALR3, BARHL2, PCDHGA8, POU3F3,
C1QL1, HOXA7, CDH7, FBLL1, C2CD4D, PPP1R3G, MYCN, NR1H2, MED12L, NAPB, TM4SF4, SERPINA1, SIDT1, HUNK, LHFPL7, TMEM233, FBXL2, CYP39A1, RALYL, RND3, EFNA3, PCDHGB4, TUBB6, FAT1, UIMC1,
MAP7, MSX1, ZNF629, PXT1, WNT5B, HSPA1L, KRT7, OR10AD1, HOXB5, UNC5B, TESMIN, ITGA3, PLK2, PDE4DIP, DLGAP3, SMOC1, TBR1, HLA-A, SOX4, RCAN2, SLC22A3, TLL1, LTBP2, NRTN, HMGA2,
SOX18, DCC, ZIC3, CDX2, ANKRD34A, ABCC8, VAT1L, EPB41L4A, A4GALT, NUCB1, ZCCHC3, CNTN4, SSTR1, NPNT, CDKN2B, CDK5R2, UNCX, PPFIA2, DMRTA1, EBF2, BMP8A, CHD5, PCDHA3, WIPF1, MAPK4,
SSTR4, MTCL2, PCDHA11, EPHA4, ECEL1, OBSCN, ADGRF5, STAG3, AKAP13, C3orf80, PRR30, JPH1, VSNL1, DMRT2, FSCN1, SH2B2, SLC12A2, CYP26C1, MACIR, SLC18A3, SH3GL2, PLCXD2, ADCY3, DOCK9, KIF2B,
SLIT2, GLP2R, PARP12, POU3F2, HS3ST4, ZNF518A, HOOK1, SOX5, CYP21A2, NELL1, EIF4E3, TENT5A, VSIG10, PRELID3A, CRLF1, FGFR3, GSG1L, PLEKHA5, PCDHGC3, MRPL36, ZNF711, PLA2G4A, APOE, KPNA1, INSM1,
ADRB1, WDR86, SLC16A7, ICA1, LHX5, NCS1, RNF217, NRIP3, DCAF12L1, SLCO5A1, LPGAT1, MIR330, EPHA3, ROR2, ADGRB2, ANKRD55, FOXL1, KANK1, PIGZ, PCDH8, PRICKLE1, HECW2, SOX2, SELENON, CLDN1,
MYH4, PCDHGA9, TRAM1L1, SLC22A14, TMEM181, SUSD4, SLC45A3, CIART, CUX1, TEAD4, PLA2G7, SMTNL2, CDR1, CITED1, IRF8, SCUBE1, GAD1, GP5, SHANK3, TCFL5, VGF, RASSF10, ARRDC4, CLRN3, SLURP1,
TSPAN9, RGS7BP, CCDC40, XPNPEP1, GPC2, ZSWIM6, PDE10A, MAML3, PDLIM1, SLC37A1, CFAP299, PCDHA8, RPRM, ID4, GBP6, ZMIZ1, SEMA5B, NMNAT2, CNTLN, H2BC21, FST, LRRC1, CLDN17, RGCC, ELAVL2,
PRLH, FMN1, FGF5, KLF4, NFATC1, LRFN5, HAND2, PPM1N, HS6ST3, PINK1, HCN1, COMP, GRM6, KL, MAN1C1, RGS7, CACNA2D1, JAM2, ZMAT4, TRIM47, NR2F2, TEAD1, NR2E1, TMPRSS12, GRIN2A,
JPH3, GPR176, TNXB, HOXD13, ABTB2, FNDC10, FAM228B, GABRG3, MPPED2, KLK8, CES1, WASF3, OCLN, ADGRL3, PTPRM, SCN11A, CARD11, REG4, TBX18, TUBA3E, QNG1, LINGO2, GPR27, GPR25, SOX13,
GALNT13, CAVIN1, MSX2, CLIC6, CLDN7, PDE8A, GLI3, BOLL, TAPBP, EN2, SCYL1, MCUB, NWD2, DDAH1, OVOL2, PDE5A, NKX1-2, PCDHA4, MYF5, INA, FXYD5, MAB21L1, AHR, SLCO6A1, THPO,
ZNF580, CPEB1, SHISA8, VLDLR, ZNF462, MIR296, CLEC14A, DPYSL5, FRY, VAX1, PCDHGC5, MIR26B, CCNA1, MYLIP, C20orf96, PCSK2, SPATS2, SCAMP1, CXCL12, HPN, KCNK6, LRATD1, PLEK2
